GOMF_ENDONUCLEASE_ACTIVITY
Homo sapiens, MSigDB 2026.2.Hs, GO molecular function

endonuclease activity

Exact source: GO:0004519

Members (131):
AGO2, AGO3, AGO4, ALKBH1, ANG, ANKLE1, ANKZF1, APEX1, APEX2, APLF, ASTE1, BIVM, CPSF3, DBR1, DCLRE1C, DFFB, DICER1, DIS3, DNA2, DNASE1, DNASE1L1, DNASE1L2, DNASE1L3, DNASE2, DNASE2B,
DROSHA, ELAC1, ELAC2, EME1, EME2, ENDOG, ENDOU, ENDOV, ERCC1, ERCC4, ERCC5, ERN1, ERN2, EXO1, EXOG, FAN1, FASTKD5, FEN1, GEN1, HMGA1, HMGA2, INTS11, KHNYN, LACTB2, LAS1L,
MBD4, MBLAC1, MGME1, MLH1, MRE11, MUS81, N4BP2, NEIL1, NEIL2, NEIL3, NME1, NOB1, NTHL1, NUDT12, NUDT16, NYNRIN, OGG1, PIWIL1, PIWIL2, PIWIL3, PIWIL4, PLD6, PMS1, PMS2, PNKP,
POLB, POP1, POP4, POP5, POP7, PPP1R8, PRORP, RAD50, RAD51C, RAG1, RBBP8, RCL1, REXO4, RIDA, RNASE1, RNASE2, RNASE4, RNASE8, RNASEH1, RNASEH2A, RNASEK, RNASEL, RNASET2, RPP14, RPP21,
RPP25, RPP30, RPP38, RPP40, RPPH1, RPS3, SETMAR, SLFN13, SLFN14, SLX1A, SLX1B, SMG6, SND1, SPO11, STK31, SWT1, TATDN1, TATDN3, TSEN2, TSEN34, TSNAX, XRCC1, XRCC3, XRCC5, XRCC6,
YBEY, ZC3H12A, ZC3H12B, ZC3H12C, ZC3H12D, ZRANB3
